Organism: Rattus norvegicus
Source: Alliance of Genome Resources disease annotations
Evidence codes: IEA electronic annotation

Associated genes (1):
- Pqbp1 (polyglutamine binding protein 1): implicated via orthology, IEA based on PQBP1 (Hsa), Pqbp1 (Mmu), pqbp-1.1 (Cel)

Disease: Renpenning syndrome
An intellectual disability that is characterized by small head size (microcephaly), long narrow face, short stature, small testes, and intellectual deficit which follows X-linked inheritance and presents most often in males.
Identifier: DOID:0060179
Synonyms: Golabi-Ito-Hall syndrome; Hamel Cerebropalatocardiac Syndrome; MRX55; MRXS3; MRXS8; Porteous Syndrome
Parent terms: is a syndromic X-linked intellectual disability; is a X-linked recessive disease; is a cerebral palsy
